Disease: combined oxidative phosphorylation deficiency 55
Species: Homo sapiens
Database: Alliance of Genome Resources disease annotations
Description: A combined oxidative phosphorylation deficiency that has material basis in homozygous, compound heterozygous, or heterozygous mutation in the POLRMT gene on chromosome 19p13.
Identifier: DOID:0070428
Synonyms: COXPD55; POLRMT-RELATED CONDITION
Parent terms: is a autosomal genetic disease; is a combined oxidative phosphorylation deficiency
Evidence codes: IAGP association of genotype and phenotype

Associated genes (1):
- POLRMT (RNA polymerase mitochondrial): implicated, IAGP
